# PMC9928866-Table1.DOCX-12-SOX6 4 SOX6

Organism: Homo sapiens
Source: Enrichr library Rummagene transcription factors
Set type: gene sets mined from supplementary tables of open-access papers
Resource: https://rummagene.com/

Genes (10):
- HOXC4 (homeobox C4)
- HOXC5 (homeobox C5)
- MAFB (MAF bZIP transcription factor B)
- OTX2 (orthodenticle homeobox 2)
- POU2F3 (POU class 2 homeobox 3)
- SOX10 (SRY-box transcription factor 10)
- SPI1 (Spi-1 proto-oncogene)
- TBP (TATA-box binding protein)
- TBX18 (T-box transcription factor 18)
- TEAD1 (TEA domain transcription factor 1)

Study: PMC9928866
